Organism: Homo sapiens
Source: Probes & Drugs

Targets (8):
- CDK9 (cyclin dependent kinase 9): cellular pActivity 5.92
- CCNA2 (cyclin A2): cellular pActivity 5.75
- DYRK1A (dual specificity tyrosine phosphorylation regulated kinase 1A): biochemical pActivity 5.92
- CCNA1 (cyclin A1): cellular pActivity 5.75
- CCNT1 (cyclin T1): cellular pActivity 5.92
- CDK5 (cyclin dependent kinase 5): biochemical pActivity 5.26
- CDK5R1 (cyclin dependent kinase 5 regulatory subunit 1): biochemical pActivity 5.26
- CDK2 (cyclin dependent kinase 2): cellular pActivity 5.75

Compound: MERIOLIN 8
